# GO0031083 bloc 1 complex

Organism: Homo sapiens
Source: miEAA, miRWalk GO mature

microRNAs (26):
- hsa-miR-18a-5p
- hsa-miR-26b-5p
- hsa-miR-193b-3p
- hsa-mir-31
- hsa-miR-101-3p
- hsa-miR-1-3p
- hsa-miR-124-3p
- hsa-miR-19b-3p
- hsa-miR-877-5p
- hsa-miR-505-5p
- hsa-miR-3176
- hsa-miR-93-5p
- hsa-miR-106b-5p
- hsa-miR-30b-5p
- hsa-miR-130b-3p
- hsa-miR-328-3p
- hsa-let-7b-5p
- hsa-miR-148a-3p
- hsa-miR-378a-3p
- hsa-miR-484
- hsa-miR-10a-5p
- hsa-miR-378a-5p
- hsa-miR-30c-5p
- hsa-miR-128-3p
- hsa-miR-23b-3p
- hsa-miR-7-5p
